# cellular response to oxidative stress (GO:0034599)

Organism: Caenorhabditis elegans
Source: WormEnrichr library GO Biological Process AutoRIF
Set type: genes linked to the term through PubMed papers that mention both

Genes (80):
pmk-1 oxi-1 skn-1 tiar-2 trx-3 pdr-1 exc-4 gcy-22 ubc-18 egl-9 tsp-17 cat-4 ctl-2 rpt-6 osg-1 aak-2 ifg-1 glod-4 mtcu-2 ubc-22 hsp-16.2 sod-1 cyp-35A2 atg-16.2 prmt-1
ung-1 nth-1 tph-1 sod-2 atg-13 clk-1 crt-1 hlh-30 rpn-10 lgg-1 sod-3 tald-1 mod-5 cps-6 ilys-2 ser-1 atfs-1 eat-2 egl-45 npr-1 ero-1 C30H6.8 glit-1 akt-1 exl-1
hsp-70 sod-5 gst-4 pld-1 gcy-5 rsks-1 elt-3 mtl-1 mttu-1 bec-1 mtcu-1 efk-1 ctl-3 lig-4 rho-1 daf-2 exo-3 Y94H6A.7 chn-1 ubc-20 isp-1 brap-2 daf-16 glb-5 age-1
hsf-1 osm-11 wah-1 mev-1 elt-2
